Disease: Numerous nevi
Species: Homo sapiens
Database: DisGeNET, all sources
UMLS: C1849677
Class: Finding

Score 0.1 to 0.3 (8):
- BRAF (B-Raf proto-oncogene, serine/threonine kinase)
- CDK4 (cyclin dependent kinase 4)
- FGFR3 (fibroblast growth factor receptor 3)
- HRAS (HRas proto-oncogene, GTPase)
- NRAS (NRAS proto-oncogene, GTPase)
- PIK3CA (phosphatidylinositol-4,5-bisphosphate 3-kinase catalytic subunit alpha)
- PCGF2 (polycomb group ring finger 2)
- TMEM94 (transmembrane protein 94)
